# normal cellular response to arsenic

Organism: Schizosaccharomyces pombe
Source: PomBase single-locus phenotype annotations

A cellular response phenotype observed in the vegetative growth phase of the life cycle in which the cellular response to arsenic is normal (i.e. indistinguishable from wild type).

Genes whose perturbation gives this phenotype (2):
- atf1 (Atf-CREB family transcription factor Atf1): atf1delta (deletion, cell growth assay) PMID:9585505
- cnt6 (centaurin ADOP ribosylation factor GTPase-activating protein): cnt6delta (deletion, cell growth assay) PMID:19076239

Identifier: FYPO:0000988
Synonyms: normal cellular response to arsenic during vegetative growth
Parent terms: is a normal cellular response to chemical stimulus during vegetative growth
